Disease: bacterial vaginosis
Species: Rattus norvegicus
Database: Alliance of Genome Resources disease annotations
Description: A vaginitis that is characterized by a grayish vaginal discharge usually of foul odor and the presence of Gardnerella vaginalis.
Identifier: DOID:3385
Synonyms: Bacterial Vaginitides; Bacterial Vaginitis; Bacterial Vaginoses; Nonspecific Vaginitis
Parent terms: is a bacterial infectious disease; is a vaginitis
Evidence codes: IEA electronic annotation

Associated genes (1):
- Mbl2 (mannose binding lectin 2): implicated via orthology, IEA based on MBL2 (Hsa)
